Organism: Rattus norvegicus
Source: Rat Genome Database disease ontology annotations
Evidence codes: ISO sequence orthology; ISS sequence or structural similarity

Genes annotated directly (1):
- Prph2 (peripherin 2): ISO from OMIM; ISO from ClinVar PMID:11139241; ISS from MouseDO

Disease: patterned macular dystrophy 1
A patterned macular dystrophy characterized by bilateral accumulation of pigmented or yellowish material at the level of the retinal pigment epithelium in lesions that resemble the wings of a butterfly that has material basis in heterozygous mutation in the PRPH2 gene on chromosome 6p21.
Identifier: DOID:0060866
Synonyms: butterfly-shaped pigmentary maculary dystrophy 1; MDPT1
Parent terms: is a patterned macular dystrophy
